Organism: Mus musculus
Source: miEAA, miRTarBase mature

microRNAs (6):
- mmu-miR-362-3p
- mmu-miR-329-3p
- mmu-miR-9-5p
- mmu-miR-3473c
- mmu-miR-466i-3p
- mmu-miR-181a-5p

microRNA set: Ndrg2
